Lung_Nam10_10genes
Homo sapiens, GeneSigDB

Table 1. List of the genes that were up- or down-regulated by maspin

Tissue: Lung
Study organism: Human
Platform: Custom cDNA Array
Source paper: PMID 20369051, Table11

Genes (9):
- MARCKS (myristoylated alanine rich protein kinase C substrate)
- PTEN (phosphatase and tensin homolog)
- RHOB (ras homolog family member B)
- IGF2R (insulin like growth factor 2 receptor)
- IGFBP3 (insulin like growth factor binding protein 3)
- CXCR4 (C-X-C motif chemokine receptor 4)
- RAC1 (Rac family small GTPase 1)
- PIP5K1A (phosphatidylinositol-4-phosphate 5-kinase type 1 alpha)
- RASGRP2 (RAS guanyl releasing protein 2)
